# inviable lemon-shaped cell

Organism: Schizosaccharomyces pombe
Source: PomBase single-locus phenotype annotations

A cell morphology phenotype observed in the vegetative growth phase of the life cycle in which a single cell is inviable, and grows in the form of a lemon prior to cell death. A lemon shape is defined mathematically as having a quadric surface in three dimensions obtained by rotating less than half of a circular arc about an axis passing through the endpoints of the arc.

Genes whose perturbation gives this phenotype (5):
- krp1 (kexin): krp1-F425S (amino_acid_mutation, Not assayed or wild type, microscopy) PMID:11115118
- mor2 (morphogenesis protein Mor2): mor2+ (wild_type, Overexpression, microscopy) PMID:12234926
- pob1 (Boi family protein): pob1delta (deletion, microscopy) PMID:10436025; pob1-664 (unknown, Not assayed or wild type, microscopy) PMID:10436025
- rho1 (Rho family GTPase Rho1): rho1-Q64L (amino_acid_mutation, Overexpression, microscopy) PMID:9491802; rho1-G15V (amino_acid_mutation, Overexpression, microscopy) PMID:9491802
- vrg4 (GDP-mannose transporter Vrg4): vrg4delta (deletion, microscopy) PMID:27587357

Identifier: FYPO:0003333
Synonyms: inviable lemon-shaped cell during vegetative growth; inviable lemon-shaped vegetative cell; lethal; lemon-shaped cell
Parent terms: is a lemon-shaped cell; is a inviable vegetative cell with abnormal cell shape
